GO0006360 transcription from rna polymerase i promoter
Homo sapiens, miEAA, miRWalk GO mature

microRNAs (46):
- hsa-let-7b-5p
- hsa-miR-1-3p
- hsa-miR-100-5p
- hsa-miR-106b-5p
- hsa-miR-10a-5p
- hsa-miR-122-5p
- hsa-miR-1226-3p
- hsa-miR-124-3p
- hsa-miR-1301-3p
- hsa-miR-132-3p
- hsa-miR-155-5p
- hsa-miR-15a-5p
- hsa-miR-16-5p
- hsa-miR-17-5p
- hsa-miR-181a-5p
- hsa-miR-181b-5p
- hsa-miR-186-5p
- hsa-miR-18a-3p
- hsa-miR-191-5p
- hsa-miR-192-5p
- hsa-miR-19a-3p
- hsa-miR-19b-3p
- hsa-miR-215-5p
- hsa-miR-25-3p
- hsa-miR-26a-5p
- hsa-miR-26b-5p
- hsa-miR-30a-5p
- hsa-miR-30d-5p
- hsa-miR-32-5p
- hsa-miR-320b
- hsa-miR-324-3p
- hsa-miR-328-3p
- hsa-miR-33a-5p
- hsa-miR-342-3p
- hsa-miR-34a-5p
- hsa-miR-365a-3p
- hsa-miR-374a-3p
- hsa-miR-423-3p
- hsa-miR-483-5p
- hsa-miR-484
- hsa-miR-615-3p
- hsa-miR-760
- hsa-miR-92a-3p
- hsa-miR-93-5p
- hsa-miR-98-5p
- hsa-miR-99a-5p
